Microvesicle
Rattus norvegicus, miEAA, RNALocate mature

microRNAs (6):
rno-miR-16-5p, rno-miR-27a-3p, rno-miR-7a-1-3p, rno-miR-21-5p, rno-miR-146b-5p, rno-miR-222-3p
